Relations of Homo sapiens CST2 in curated interaction databases, through Pathway Commons

CST2 interacts with ABCA8 (BioGRID) [PMID 33961781]; ADAMTSL4 (IntAct/BioGRID) [PMID 25416956]; AKNAD1 (BioGRID) [PMID 33961781]; APP (BioGRID) [PMID 21832049]; APPBP2 (IntAct/BioGRID) [PMID 32296183]; B3GALNT1 (BioGRID) [PMID 26186194]; CCDC174 (BioGRID) [PMID 33961781]; CMKLR1 (BioGRID) [PMID 33961781]; COG2 (BioGRID) [PMID 33961781]; COMMD1 (BioGRID) [PMID 33961781]; CORO1C (BioGRID) [PMID 33961781]; CRYGN (BioGRID) [PMID 33961781]; CYSRT1 (IntAct/BioGRID) [PMID 32296183]; DAZ2 (BioGRID) [PMID 33961781]; DDX31 (IntAct/BioGRID) [PMID 28514442, 33961781]; DISP1 (BioGRID) [PMID 33961781]; E2F6 (IntAct/BioGRID) [PMID 27705803]; ECE2 (BioGRID) [PMID 33961781]; EEF1AKMT4 (BioGRID) [PMID 33961781]; EEF1AKMT4-ECE2 (BioGRID) [PMID 33961781]; EPSTI1 (IntAct/BioGRID) [PMID 28514442, 33961781]; FOXO1 (BioGRID) [PMID 36964488]; FRMD1 (IntAct/BioGRID) [PMID 28514442, 33961781]; GTF2B (IntAct/BioGRID) [PMID 26186194, 28514442, 33961781]; HBQ1 (BioGRID) [PMID 33961781].
CST2 interacts with HINT2 (BioGRID) [PMID 33961781]; HSPA8 (BioGRID) [PMID 32687490]; HVCN1 (BioGRID) [PMID 26186194]; JAK2 (BioGRID) [PMID 33961781]; KCNG4 (IntAct/BioGRID) [PMID 26186194, 28514442]; KIR2DS2 (IntAct/BioGRID) [PMID 26186194, 28514442, 33961781]; KRTAP1-1 (IntAct/BioGRID) [PMID 32296183]; KRTAP10-3 (BioGRID) [PMID 25416956]; NBPF19 (BioGRID) [PMID 32296183]; NKAP (BioGRID) [PMID 33961781]; NOTCH2NLA (IntAct/BioGRID) [PMID 25416956, 32296183]; NOTCH2NLC (IntAct) [PMID 32296183]; NPB (IntAct/BioGRID) [PMID 28514442, 33961781]; P4HB (IntAct/BioGRID) [PMID 32296183]; PRKCE (BioGRID) [PMID 33961781]; PSMA3 (IntAct/BioGRID) [PMID 25416956]; RCAN1 (IntAct/BioGRID) [PMID 28514442, 33961781]; RCAN2 (IntAct/BioGRID) [PMID 26186194, 28514442]; RHOBTB1 (IntAct/BioGRID) [PMID 28514442, 33961781]; SCAMP2 (BioGRID) [PMID 33961781]; SLIRP (BioGRID) [PMID 33961781]; SRRT (BioGRID) [PMID 33961781]; STK11 (BioGRID) [PMID 33961781]; TCF23 (BioGRID) [PMID 33961781]; TIMM10 (BioGRID) [PMID 33961781].
CST2 interacts with TNFRSF19 (IntAct/BioGRID) [PMID 28514442, 33961781]; TSFM (IntAct/BioGRID) [PMID 28514442, 33961781]; UCP2 (IntAct/BioGRID) [PMID 26186194, 28514442, 33961781]; ZNF491 (IntAct/BioGRID) [PMID 28514442, 33961781].